Set: phosphorelay signal transduction system
Species: Homo sapiens
Database: Harmonizome dataset GO Biological Process Annotations 2015
Description: A conserved series of molecular signals found in prokaryotes and eukaryotes; involves autophosphorylation of a histidine kinase and the transfer of the phosphate group to an aspartate that then acts as a phospho-donor to response regulator proteins. (Gene Ontology, GO_0000160)
Link: http://amigo.geneontology.org/amigo/term/GO:0000160
Set type: biological process

Genes (11):
- KCNH1 (potassium voltage-gated channel subfamily H member 1)
- PDE8B (phosphodiesterase 8B)
- KCNH8 (potassium voltage-gated channel subfamily H member 8)
- KCNH5 (potassium voltage-gated channel subfamily H member 5)
- KCNH4 (potassium voltage-gated channel subfamily H member 4)
- KCNH2 (potassium voltage-gated channel subfamily H member 2)
- CNTLN (centlein)
- CASS4 (Cas scaffold protein family member 4)
- KCNH3 (potassium voltage-gated channel subfamily H member 3)
- MMS19 (MMS19 cytosolic iron-sulfur assembly component)
- PDE8A (phosphodiesterase 8A)
